Organism: Homo sapiens
Source: Enrichr library Descartes Cell Types and Tissue 2021
Set type: marker genes of a cell type
Resource: https://descartes.brotmanbaty.org/bbi/human-gene-expression-during-development/

Genes (19):
ADGB, CASC17, CDC25C, CLVS1, DNAH11, FGF8, FOXN4, GABRG3, GDPD2, H2AC17, L1TD1, MYB, NEIL3, OPTC, PCYT1B, RDM1, RRM2, RUMY1, Y RNA

Gene set: Retinal progenitors and Muller glia in Eye
